Organism: Macaca mulatta
Source: Gene Ontology annotations
Aspect: biological process
Evidence codes: IEA electronic annotation; ISS sequence or structural similarity

Genes annotated directly (2):
- CD34 (CD34 molecule): involved in, IEA; ISS
- ANG (angiogenin): involved in, ISS

Genes annotated directly: involved in, IEA (8):
A0A5F7ZAL9, ARIH2, ETV6, SFRP2, WNT10B, WNT2B, WNT5A, YTHDF2

GO term: hematopoietic stem cell proliferation
The expansion of a hematopoietic stem cell population by cell division. A hematopoietic stem cell is a stem cell from which all cells of the lymphoid and myeloid lineages develop.
Identifier: GO:0071425
Synonyms: hemopoietic stem cell proliferation
Parent terms: is a stem cell proliferation; part of hemopoiesis
